Organism: Homo sapiens
Source: GTRD 20.06 (part 3 of 3)
Method: at least one ChIP-seq meta-cluster of the factor in the promoter, -1000 to +100 bp from the transcription start site

Bound genes, continued:
NLRC5 NME1 NME1-NME2 NME3 NME7 NMI NMNAT1 NMNAT2 NMRAL1 NMRAL2P NMT1 NMUR2 NNMT NNT NOAZFP NOC3L NOD1 NOG NOL11 NOL4 NOL4L NOL9 NONO NOP10 NOP16
NOP58 NOP9 NOPCHAP1 NOS1AP NOS2 NOS3 NOSIP NOTCH1 NOTCH2 NOTCH2NLA NOVA1 NOVA1-DT NOX5 NPAS3 NPHP1 NPHS1 NPL NPLOC4 NPM1 NPM3 NPNT NPR1 NPR3 NPRL3 NQO2-AS1
NR1D1 NR1D2 NR1H2 NR1H3 NR2F1 NR2F1-AS1 NR2F2 NR2F2-AS1 NR3C1 NR3C2 NR4A2 NR4A3 NR5A2 NRAS NRBF2 NRBP1 NRDC NRDE2 NREP NRG4 NRGN NRIP1 NRL NRN1 NRP1
NRP2 NRSN2 NRSN2-AS1 NRTN NRXN3 NSA2 NSD2 NSD3 NSL1 NSMCE1-DT NSMCE2 NSMCE3 NSMF NSRP1 NSUN3 NSUN4 NSUN5 NSUN6 NT5DC2 NTF3 NTRK3 NTS NUAK1 NUB1 NUCB1
NUCLEOLIN NUDC NUDCD3 NUDT15 NUDT16-DT NUDT17 NUDT18 NUDT21 NUDT4 NUDT5 NUDT9 NUFIP2 NUMA1 NUMBL NUP107 NUP155 NUP210 NUP214 NUP35 NUP37 NUP42 NUP43 NUP54 NUP58 NUP62CL
NUP93 NUP93-DT NUP98 NUSAP1 NUTM1 NXF1 NXN NXNL2 NXPE3 NXPH4 NXT2 OARD1 OAS1 OAZ1 OAZ3 OBI1 OBSL1 OCIAD1 OCIAD2 ODAD1 ODC1 ODR4 OGA OGDH OGFOD1
OGT OIP5 OLA1 OLR1 OMA1 OPA1 OPTN OR11A1 OR2A12 OR2AT1P OR2G1P OR2G3 OR51E1 OR51F2 OR51H2P OR51M1 OR52E2 OR5B21 OR7G3 OR8T1P ORC1 ORC2 ORC4 ORC5 OS9
OSBP OSBP2 OSBPL1A OSBPL9 OSCP1 OSER1 OSER1-DT OSGEPL1 OSGEPL1-AS1 OSGIN1 OSR2 OST4 OSTC OSTM1 OSTN OTUB1 OTUD3 OTUD4 OTUD5 OTULIN OTULIN-DT OTX1 OXA1L OXA1L-DT OXCT1
OXR1 OXSR1 P2RX7 P3H2 P3H3 PA2G4 PAAF1 PABPC1 PABPN1 PACRG-AS3 PACRGL PACSIN2 PAF1 PAFAH1B1 PAFAH1B2 PAFAH1B3 PAIP2 PAK1 PALD1 PALMD PAM PAMR1 PAN3 PANK1 PANK1-AS1
PANK2 PANK3 PANO1 PAPLN PAPOLA PAPOLG PAPPA PAPSS2 PARD3B PARG PARGP1 PARL PARN PARP2 PARP3 PARP6 PARP8 PARPBP PATJ PATL2 PAWR PAX2 PAX3 PAX5 PAX6
PAX9 PAXBP1 PAXBP1-AS1 PBLD PBRM1 PBX1 PBX3 PBX4 PCAT19 PCBP2 PCBP3 PCBP4 PCCB PCDH1 PCDH17 PCDH7 PCDH8 PCDH9 PCDHAC2 PCDHB2 PCDHB7 PCDHGC3 PCGF1 PCIF1 PCLAF
PCM1 PCMT1 PCNA PCNP PCNX2 PCNX4-DT PCSK5 PCTP PCYOX1L PCYT1A PDAP1 PDCD10 PDCD4 PDCD6 PDE1A PDE2A PDE3A PDE4B PDE4D PDE6D PDE7A PDE7B PDE8A PDGFB PDIA4
PDIA5 PDK2 PDLIM5 PDLIM7 PDRG1 PDS5A PDSS1 PDXP PDXP-DT PDYN-AS1 PDZD2 PDZD8 PDZRN3 PEAK1 PEBP1 PECR PEF1 PELI2 PELO PELO-AS1 PER1 PET100 PEX11G PEX12 PEX13
PEX14 PEX19 PEX26 PEX7 PFAS PFDN1 PFDN2 PFKL PFKM PFN1 PGA3 PGA5 PGAP1 PGAP2 PGAP4 PGBD2 PGBD4 PGGT1B PGLS PGLS-DT PGM2 PGM5P2 PGPEP1 PGRMC1 PHACTR3
PHACTR4 PHAF1 PHAX PHB1 PHC1 PHC2 PHF1 PHF10 PHF14 PHF19 PHF20 PHF21A PHF23 PHF3 PHF5A PHF7 PHGDH PHIP PHKG2 PHLDB1 PHLDB3 PHLPP1 PHPT1 PHTF1 PHTF2
PHYHD1 PHYKPL PIAS1 PIBF1 PICALM PIERCE2 PIEZO1 PIGA PIGB PIGBOS1 PIGK PIGL PIGN PIGP PIGT PIGW PIK3C2B PIK3C3 PIK3CA PIK3CA-DT PIK3IP1 PIK3R1 PIK3R2 PIK3R3 PIK3R4
PIKFYVE PIM1 PIM2 PIMREG PIN4 PINK1 PINX1 PIP4K2B PIP4P1 PIP5KL1 PIPOX PISD PITPNA-AS1 PITPNB PITPNC1 PITPNM2 PITX1 PITX1-AS1 PITX2 PITX3 PJA2 PKD2 PKD2L2 PKDCC PKIA
PKIG PKM PKMP3 PKMYT1 PKN2 PKN2-AS1 PKN3 PKNOX1 PKP2 PKP4 PLA1A PLA2G4A PLA2G6 PLAAT4 PLAC1 PLAC8 PLAT PLAUR PLCE1 PLCL1 PLCXD1 PLD1 PLD2 PLD3 PLD5
PLEKHA1 PLEKHA3 PLEKHA4 PLEKHA5 PLEKHA6 PLEKHA8P1 PLEKHB2 PLEKHF2 PLEKHG1 PLEKHG5 PLEKHJ1 PLEKHM1 PLGRKT PLIN2 PLIN3 PLK1 PLK2 PLK3 PLK4 PLP1 PLPP3 PLRG1 PLS1 PLSCR1 PLSCR4
PLTP PLXDC2 PLXNA2 PLXNA3 PLXNC1 PLXND1 PMAIP1 PMEL PML PMP22 PMS2 PMS2CL PMS2P1 PMS2P4 PMVK PNISR PNKP PNO1 PNPLA1 PNPLA3 PNPLA6 PNPLA7 PNPLA8 PNRC1 PNRC2
POFUT3 POFUT4 POGLUT2 POGLUT3 POGZ POLA1 POLB POLD4 POLDIP2 POLE3 POLE4 POLG POLH POLL POLR1B POLR1C POLR1H POLR1HASP POLR2H POLR3A POLR3B POLR3C POLR3F POLR3G POLR3GL
POLRMT POM121 POM121L2 POMP POMZP3 PON2 POPDC1 POPDC1-AS1 POU2F2 POU3F2 POU3F3 POU4F1 POU6F1 POU6F2 PPA1 PPARG PPBPP2 PPCS PPFIA1 PPFIA3 PPHLN1 PPIA PPIC PPIE PPIH
PPIL3 PPM1B PPM1D PPM1E PPM1F PPM1G PPM1H PPM1L PPME1 PPOX PPP1CB PPP1CC PPP1R10 PPP1R11 PPP1R12A PPP1R12B PPP1R12C PPP1R13B PPP1R14A PPP1R14D PPP1R18 PPP1R1A PPP1R37 PPP1R3B PPP1R3C
PPP1R3D PPP1R3E PPP1R8 PPP1R9A PPP2CA PPP2R1B PPP2R2A PPP2R2B-IT1 PPP2R2D PPP2R5C PPP3CA PPP3R1 PPP4R3B PPP4R3B-DT PPP4R4 PPP5C PPP5D1P PPP6R1 PPP6R2 PPP6R3 PPT2 PPT2-EGFL8 PPWD1 PRADC1 PRANCR
PRC1 PRCC PRCP PRDM10 PRDM11 PRDM2 PRDM4-AS1 PRDM8 PRDX2 PRECSIT PRELID1 PRELID2 PREPL PREX1 PRH1 PRH1-PRR4 PRICKLE2 PRICKLE2-AS3 PRIM1 PRKAA1 PRKAA2 PRKAG1 PRKAR1A PRKCB PRKCD
PRKCE PRKCG PRKCH PRKCH-AS1 PRKCI PRKCQ PRKCQ-AS1 PRKCZ PRKD2 PRKD3 PRKDC PRKG1 PRKY PRMT1 PRMT2IP PRMT5 PRMT7 PRMT9 PRNP PROCA1 PROP1 PROSER1 PROSER3 PROX1 PROX1-AS1
PROZ PRPF38A PRPF38B PRPF4 PRPF40A PRPS1 PRPSAP2 PRR11 PRR12 PRR14 PRR14L PRR15 PRR19 PRR4 PRR5L PRR7 PRRC2C PRRG1 PRRG2 PRRT1 PRRT2 PRSS16 PRSS22 PRSS35 PRTG
PRUNE1 PRUNE2 PSAP PSD2-AS1 PSD3 PSEN2 PSIP1 PSKH1 PSMA2 PSMA2P3 PSMA3-AS1 PSMA4 PSMA5 PSMB10 PSMB2 PSMB3 PSMB5 PSMB9 PSMC2 PSMC3IP PSMC5 PSMD13 PSMD14 PSMD14-DT PSMD3
PSMD4 PSMD6 PSMD7 PSMD7-DT PSMD8 PSMD9 PSME1 PSME2 PSME3 PSME4 PSMF1 PSMG3 PSMG4 PSPH PSTK PTBP2 PTCD2 PTCD3 PTCH1 PTDSS1 PTENP1 PTGER4 PTGES3 PTGES3L PTGES3L-AARSD1
PTH2 PTHLH PTK2 PTMA PTMS PTOV1 PTP4A1 PTP4A2 PTPDC1 PTPMT1 PTPN13 PTPN14 PTPN2 PTPN23-DT PTPN4 PTPN9 PTPRB PTPRD PTPRF PTPRG PTPRJ PTPRK PTPRR PTPRZ1 PTS
PTX3 PUM1 PUM2 PURB PURG PUS10 PUS7L PVRIG PVT1 PWWP2A PXMP2 PXMP4 PXN-AS1 PYCR2 PYGO2 PYM1 PYROXD1 QKI QNG1 QPCT QRSL1 QTGAL R3HDM2 R3HDM2-DT RAB10
RAB11B RAB12 RAB13 RAB14 RAB19 RAB20 RAB25 RAB26 RAB27A RAB28 RAB30 RAB30-DT RAB39A RAB4A-AS1 RAB4B RAB5B RAB5C RAB5IF RAB7B RAB9A RABGAP1L RABGEF1 RABGGTA RABGGTB RABL3
RAC1 RACK1 RAD1 RAD17 RAD18 RAD23B RAD23BP3 RAD50 RAD51 RAD51-AS1 RAD51AP2 RAD51B RAD52 RAD54B RAD54L RAD9B RAET1E RAG2 RAI14 RAI2 RALGAPB RALY RANBP2 RANBP3L RAP2C
RAP2C-AS1 RAPGEF3 RAPGEF5 RAPGEF6 RARA RARG RARS1 RARS2 RASA1 RASAL2 RASGRF2 RASGRP3 RASL10B RASSF2 RASSF5 RASSF8-AS1 RB1CC1 RBBP4 RBBP6 RBBP8 RBCK1 RBFOX2 RBFOX3 RBM10 RBM11
RBM14 RBM18 RBM19 RBM25 RBM26 RBM27 RBM27-POU4F3 RBM33 RBM34 RBM39 RBM4 RBM41 RBM42 RBM43 RBM45 RBM47 RBM6 RBM7 RBM8A RBMS2 RBMX RBMXL1 RBPJ RBPJL RBPMS-AS1
RBSN RC3H2 RCAN1 RCBTB1 RCC1 RCC2 RCHY1 RCN1 RCN2 RCOR3 RDH8 RECQL RELA RELCH REPIN1 REPS1 RERE REST RETREG1 RETREG3 REV3L REXO2 REXO4 REXO5 RF02164
RFC1 RFESD RFFL RFTN1 RFTN2 RFWD3 RFX1 RFX2-AS1 RFX3 RFX4 RFX6 RFXAP RGL1 RGMB RGMB-AS1 RGS14 RGS16 RGS20 RGS3 RGS6 RGS7 RGS8 RHBDD1 RHBDD2 RHBDF1
RHBDF2 RHCE RHNO1 RHOBTB2 RHOBTB3 RHOC RHOT1 RIC8A RIC8B RICTOR RIF1 RIGI RIMBP2 RIMKLB RIMS1 RIMS2 RIN2 RINT1 RIOK2 RIPOR3 RIT1 RLIM RMDN1 RMDN3 RMI1
RMI2 RMND5A RMRP RN7SK RN7SKP101 RN7SKP114 RN7SKP123 RN7SKP164 RN7SKP175 RN7SKP193 RN7SKP9 RN7SL153P RN7SL181P RN7SL2 RN7SL205P RN7SL296P RN7SL309P RN7SL30P RN7SL444P RN7SL471P RN7SL62P RN7SL645P RN7SL672P RN7SL698P RN7SL726P
RN7SL744P RN7SL81P RNA5S17 RNA5SP187 RNA5SP194 RNA5SP21 RNA5SP240 RNA5SP37 RNA5SP378 RNA5SP442 RNA5SP490 RNASE11 RNASEH1 RNASEH2B RNASEH2C RNASEK RNASEK-C17orf49 RNASEL RND3 RNF10 RNF115 RNF13 RNF146 RNF157-AS1 RNF167
RNF182 RNF187 RNF2 RNF207 RNF213 RNF220 RNF31 RNF32 RNF38 RNF4 RNF43 RNF44 RNF5 RNFT1 RNFT1-DT RNFT2 RNMT RNPEP RNPS1 RNU1-57P RNU11 RNU2-17P RNU2-2 RNU2-37P RNU2-58P
RNU4-2 RNU4-44P RNU4-59P RNU4-86P RNU4-9P RNU4ATAC RNU4ATAC10P RNU5B-1 RNU5D-1 RNU5E-1 RNU5E-6P RNU5F-8P RNU6-1008P RNU6-1128P RNU6-1135P RNU6-1160P RNU6-1281P RNU6-1300P RNU6-1309P RNU6-1327P RNU6-169P RNU6-178P RNU6-2 RNU6-248P RNU6-329P
RNU6-359P RNU6-395P RNU6-411P RNU6-448P RNU6-463P RNU6-484P RNU6-523P RNU6-529P RNU6-531P RNU6-558P RNU6-563P RNU6-584P RNU6-609P RNU6-707P RNU6-740P RNU6-744P RNU6-753P RNU6-797P RNU6-8 RNU6-821P RNU6-842P RNU6-850P RNU6-859P RNU6-884P RNU6-905P
RNU6-952P RNU6-955P RNU6-992P RNU6ATAC11P RNU7-133P RNU7-196P RNVU1-2 RNVU1-21 RNVU1-22 RNVU1-32 RNVU1-4 RNVU1-6 RNY1 RNY1P11 RNY1P9 RNY3 RNY3P7 RNY4 RO60 ROBO1 ROBO2 ROCK1P1 ROMO1 ROPN1L ROR1
ROR2 RORB RPA1 RPA3 RPAP2 RPF1 RPF2 RPH3AL RPL10 RPL10A RPL11 RPL13A RPL15 RPL17 RPL17-C18orf32 RPL17P23 RPL17P8 RPL18 RPL21P112 RPL23 RPL23A RPL23AP61 RPL23AP67 RPL23AP82 RPL24
RPL24P3 RPL27 RPL27A RPL27AP8 RPL29 RPL3 RPL31 RPL32 RPL32P3 RPL35 RPL35AP RPL35AP17 RPL37 RPL37A RPL37A-DT RPL37P14 RPL3P6 RPL5 RPL5P16 RPL6P19 RPL7AP53 RPL7AP57 RPL7L1 RPL7L1P8 RPL7P17
RPL7P47 RPL8 RPLP0 RPLP0P10 RPLP1 RPN1 RPP30 RPP40 RPRD1B RPS11 RPS12 RPS13 RPS15AP29 RPS16P6 RPS19 RPS24P6 RPS27 RPS27A RPS27L RPS29 RPS3AP44 RPS4XP16 RPS5 RPS6KB1 RPS9
RPSA RPSAP18 RPSAP31 RPSAP52 RPSAP65 RPTOR RPUSD4 RRAGC RRAGC-DT RRAS RREB1 RRM1 RRM2 RRM2B RRP12 RRP1B RRP8 RSBN1 RSF1 RSL1D1 RSL24D1 RSPH1 RSPH1-DT RSPH3 RSPO1
RSPO3 RSRC2 RSRP1 RSU1 RTL5 RTN4 RTN4IP1 RTN4RL1 RUBCN RUFY1 RUMY1 RUMY2 RUNDC1 RUNX1T1 RUSC1 RUSC1-AS1 RUSF1 RUSF1-DT RUVBL1 RUVBL1-AS1 RUVBL2 RXRG RYR1 S100A2 S100A6
S100B SACM1L SAE1 SAFB SALL1 SALL2 SAMD13 SAMD4A SAMD4B SAMD5 SAMTOR SAP30 SAP30-DT SAP30BP-AS1 SAP30L SAP30L-AS1 SAR1A SARS2 SART3 SASH1 SASS6 SATB2 SATB2-AS1 SAV1 SAXO5
SCAANT1 SCAF11 SCAMP1 SCAMP1-AS1 SCAMP2 SCAMP5 SCAND1 SCAND3 SCAP SCAPER SCARB1 SCARNA16 SCARNA17 SCAT8 SCCPDH SCEL-AS1 SCFD1 SCG3 SCLY SCN1A SCN1B SCNN1A SCNN1B SCP2 SCPEP1
SCRIB SCRN3 SCRT2 SCUBE1-AS1 SCUBE3 SCYL3 SDAD1P1 SDC2 SDCBP2 SDF2 SDHAF1 SDHAP2 SDHB SDHC SDK1-AS1 SDR39U1 SDSL SEC11A SEC14L1 SEC22A SEC22C SEC23A SEC23B SEC23IP SEC24D
SEC31A SEC63 SECISBP2 SECISBP2L SEH1L SEL1L3 SELENOF SELENOH SELENOI SELENOK SELENOM SELENOP SELENOS SELENOT SELL SEM1 SEMA3A SEMA3E SEMA3F SEMA4B SEMA4D SEMA5B SEMA6A SEMA6C SEMA6D
SEMA7A SENP1 SENP3 SENP7 SENP8 SEPTIN11 SEPTIN2 SEPTIN7 SEPTIN7-DT SERBP1 SERF2 SERINC4 SERP1 SERPINB5 SERPINF2 SERPINH1 SERPINI1 SERTAD3 SERTAD3-AS1 SESN1 SESN2 SETD3 SETD5 SETD9 SETDB1
SETDB2 SETMAR SF1 SF3A2 SF3B3 SF3B5 SFMBT1 SFMBT2 SFN SFPQ SFRP5 SFT2D2 SFXN1 SFXN2 SGCZ SGK1 SGK3 SGMS1 SGO1 SGO2 SGTA SGTB SH2D2A SH2D4A SH2D4B
SH2D5 SH3BGRL3 SH3BP4 SH3BP5L SH3GL1 SH3RF1 SHANK1 SHANK2 SHARPIN SHB SHC1 SHH SHISA5 SHISAL2B SHLD1 SHLD3 SHOC2 SHQ1 SHTN1 SIAH1 SIDT1 SIDT2 SIL1 SINHCAF SIPA1L1-AS1
SIPA1L3 SIRPG SIRT1 SIRT7 SKA2 SKA3 SKAP1 SKAP2 SKIL SKOR2 SKP1 SKP2 SLAIN2 SLC10A7 SLC11A2 SLC12A1 SLC12A2 SLC12A2-DT SLC12A8 SLC13A3 SLC13A4 SLC15A1 SLC16A1 SLC16A11 SLC16A2
SLC16A7 SLC17A4 SLC17A5 SLC18B1 SLC19A2 SLC19A3 SLC1A1 SLC1A3 SLC1A5 SLC20A2 SLC22A5 SLC24A1 SLC24A4 SLC25A11 SLC25A14 SLC25A20 SLC25A22 SLC25A23 SLC25A25 SLC25A32 SLC25A36 SLC25A37 SLC25A40 SLC25A42 SLC25A45
SLC25A46 SLC25A53 SLC25A6 SLC26A1 SLC26A11 SLC26A4 SLC26A6 SLC27A1 SLC27A6 SLC28A2-AS1 SLC29A2 SLC2A12 SLC2A14 SLC2A4 SLC30A10 SLC30A4 SLC30A5 SLC33A1 SLC35A2 SLC35A5 SLC35B3 SLC35E1 SLC35E3 SLC35F2 SLC35F3
SLC35F5 SLC35H1 SLC36A3 SLC37A1 SLC37A2 SLC37A3 SLC38A1 SLC38A12 SLC38A2 SLC38A4-AS1 SLC38A7 SLC39A1 SLC39A11 SLC39A14 SLC39A9 SLC3A2 SLC41A1 SLC41A2 SLC44A1 SLC44A3 SLC45A4 SLC49A4 SLC4A1AP SLC4A2 SLC4A5
SLC4A8 SLC50A1 SLC51A SLC60A2 SLC60A2-DT SLC6A12 SLC6A16 SLC6A6 SLC6A9 SLC7A2 SLC7A2-IT1 SLC7A5 SLC7A6 SLC7A6OS SLC7A7 SLC7A8 SLC8B1 SLC9A1 SLC9A2 SLC9A5 SLC9B1 SLCO5A1 SLCO5A1-AS1 SLFN12 SLFN12L
SLFN5 SLITRK3 SLK SLN SLX9 SMAD1 SMAD2 SMAD3-AS1 SMAD4 SMAD7 SMAGP SMAP2 SMARCA2 SMARCA5 SMARCB1 SMARCC2 SMARCD2 SMARCD3 SMARCE1 SMC4 SMC5 SMC6 SMG1 SMG1P3 SMG5
SMG6 SMG7 SMG7-AS1 SMIM10L1 SMIM10L2B SMIM14 SMIM14-DT SMIM15 SMIM19 SMIM2-AS1 SMIM20 SMIM26 SMIM30 SMIM43 SMOC1 SMPD4 SMTN SMU1 SMURF2 SMYD2 SMYD4 SNAP23 SNAP29 SNAP91 SNAPC2
SNCA SNCAIP-AS3 SND1 SND1-IT1 SNF8 SNHG10 SNHG11 SNHG15 SNHG16 SNHG17 SNHG20 SNHG29 SNHG3 SNHG5 SNHG8 SNORA13 SNORA20 SNORA21 SNORA24 SNORA26 SNORA57 SNORA60 SNORA63 SNORA70D SNORA75
SNORA7A SNORD100 SNORD101 SNORD12 SNORD12B SNORD12C SNORD1A SNORD1B SNORD42B SNORD43 SNORD45C SNORD58A SNORD58B SNORD61 SNORD72 SNPH SNRNP35 SNRPB SNRPC SNRPD1 SNRPD3 SNRPF SNRPF-DT SNU13 SNUPN
SNX10-AS1 SNX11 SNX12 SNX13 SNX14 SNX15 SNX16 SNX18 SNX19 SNX24 SNX25 SNX29 SNX4 SNX7 SNX8 SOBP SOCS1 SOCS2 SOCS2-AS1 SOCS3 SOCS3-DT SOCS5 SOCS6 SOCS7 SON
SORBS2 SORBS3 SORL1 SOX2 SOX2-OT SOX5 SOX6 SOX8 SP1 SP100 SP110 SP140 SP140L SP2 SP3 SP5 SP7 SP8 SPAG16 SPAG4 SPAG7 SPAG9 SPART SPART-AS1 SPAST
SPATA20 SPATA24 SPATA32 SPATA4 SPATA41 SPATS2 SPATS2L SPC24 SPC25 SPCS1 SPCS3 SPECC1L SPG11 SPHK1 SPHK2 SPICE1 SPIN1 SPINK4 SPINK5 SPIRE1 SPNS2 SPOCK1 SPOP SPPL2A SPRED1
SPRED2 SPRY1 SPRYD4 SPTA1 SPTB SPTBN1 SPTSSB SPTY2D1 SQSTM1 SRA1 SRBD1 SRCAP-AS1 SRCIN1 SREBF2 SREK1 SRF SRFBP1 SRGAP1 SRGAP2 SRGAP2C SRGAP3 SRI SRP19 SRP54 SRP68
SRP72 SRP9 SRPK1 SRPK2 SRRM1 SRRM2 SRRM4 SRRM5 SRRT SRSF1 SRSF10 SRSF11 SRSF3 SRSF7 SSB SSBP1 SSBP2 SSR3 SSR4 SSRP1 SSTR3 SSUH2 SSX2IP ST3GAL2 ST3GAL3-AS1
ST3GAL5 ST6GALNAC5 STAG1 STAG2 STAG3L4 STAM STAM-DT STAMBPL1 STAP2 STARD10 STARD13 STARD3NL STARD4 STARD6 STARD9 STAT1 STAT3 STAT6 STAU2-AS1 STC2 STEAP2-AS1 STIL STIM1 STIM2 STIM2-AS1
STIP1 STK10 STK11IP STK17A STK17B STK24 STK25 STK3 STK36 STK4 STK40 STMN1 STMN3 STMN4 STN1 STOML1 STON2 STPG1 STRA6 STRAP STRIP1 STRN STRN3 STRN4 STT3A-AS1
STUM STX12 STX17 STX18 STX18-AS1 STX18-IT1 STX19 STX3 STX6 STXBP2 STXBP5-AS1 STYX SUB1 SUCLG1 SUCO SUDS3 SUGCT SUGP1 SUGP2 SUGT1P1 SUGT1P3 SULF1 SULF2 SULT2B1 SUMF2
SUN1 SUPT16H SUPT3H SUPT4H1 SUPT6H SUPT7L SURF6 SUSD5 SUV39H2 SV2A SV2C SVEP1 SVIL SVIL-AS1 SVOPL SYAP1 SYDE2 SYF2 SYK SYNCRIP SYNE1 SYNE1-AS1 SYNE2 SYNGAP1 SYNJ1
SYNJ2BP SYNJ2BP-COX16 SYNPO2 SYNPO2L-AS1 SYP-AS1 SYPL1 SYT12 SYT14 SYT3 SYTL2 SYTL3 SYTL4 SYVN1 SZT2 TAAR4P TAB2 TAC1 TACC2 TACC3 TACO1 TADA3 TAF15 TAF1A TAF1A-AS1 TAF1D
TAF4B TAF5 TAF6 TAF8 TAF9 TAFA2 TAMM41 TANGO2 TANGO6 TANK TAP1 TAP2 TAPBP TAPBPL TAPT1 TARBP1 TARBP2 TARDBP TARS2 TAS1R1 TAS2R63P TASOR2 TATDN1 TATDN3 TAX1BP1
TBC1D1 TBC1D10B TBC1D14 TBC1D15 TBC1D17 TBC1D19 TBC1D20 TBC1D22A TBC1D22B TBC1D24 TBC1D30 TBC1D32 TBC1D4 TBC1D5 TBC1D8 TBC1D9 TBCA TBCCD1 TBCD TBL1X TBL2 TBPL1 TBX1 TBX18 TBX3
TC2N TCAIM TCEAL1 TCEAL9P1 TCEANC TCERG1 TCF12 TCF4 TCF7 TCF7L1 TCF7L2 TCP1 TDG TDH-AS1 TDP1 TDP2 TDRD12 TDRD7 TDRD9 TDRKH TDRKH-AS1 TEAD1 TEAD2 TEDC2 TEF
Telomerase-vert TEN1 TEN1-CDK3 TENM3 TENM4 TENT2 TENT4A TENT4B TENT5A TEPSIN TERC TERF1 TES TESK1 TET2 TET3 TEX2 TEX264 TEX30 TEX55 TFAM TFAP2A TFCP2 TFDP2 TFEB
TFIP11 TFIP11-DT TFPI2 TFRC TGFB1I1 TGFB2 TGFB3 TGFBI TGFBR2 TGFBR3 TGIF1 TGIF2 TGIF2-RAB5IF TGILR TGOLN2 TH2LCRR THADA THAP1 THAP12 THAP2 THAP5 THAP9 THAP9-AS1 THBS4 THNSL1
THOC2 THPO THRA THSD4 THUMPD2 THUMPD3 THUMPD3-AS1 TIAL1 TIAM1 TICRR TIGD1 TIGD4 TIMM17A TIMM21 TIMM22 TIMM23 TIMM23B TIMM44 TIMMDC1 TIMP3 TINAGL1 TINF2 TIPARP TIPIN TIPRL
TJP1 TK2 TLCD1 TLCD2 TLCD3A TLCD3B TLE1 TLE3 TLE4 TLE6 TLK1 TLK2 TLL2 TLN1 TLNRD1 TLR3 TLR5 TLR7 TM2D1 TM2D3 TM7SF3 TM9SF3 TM9SF4 TMA16 TMA7
TMBIM4 TMBIM6 TMBIM7P TMC2 TMC4 TMC6 TMCC1 TMCC3 TMCO1 TMCO4 TMED1 TMED2 TMED9 TMEFF2 TMEM100 TMEM106C TMEM114 TMEM116 TMEM121B TMEM123 TMEM126B TMEM128 TMEM131L TMEM138 TMEM139
TMEM140 TMEM143 TMEM144 TMEM14B TMEM14B-DT TMEM150A TMEM160 TMEM161B-DT TMEM167A TMEM167B TMEM168 TMEM170A TMEM178A TMEM182 TMEM183A TMEM184A TMEM186 TMEM200B TMEM200C TMEM201 TMEM216 TMEM217 TMEM218 TMEM219 TMEM229B
TMEM239 TMEM243 TMEM245 TMEM248 TMEM25 TMEM253 TMEM256 TMEM259 TMEM263 TMEM263-DT TMEM265 TMEM267 TMEM268 TMEM30A-DT TMEM33 TMEM39A TMEM41A TMEM45A TMEM50B TMEM59L TMEM60 TMEM62 TMEM63B TMEM67 TMEM68
TMEM69 TMEM72-AS1 TMEM79 TMEM87A TMEM8B TMEM91 TMEM94 TMPO TMPOP2 TMPRSS4 TMT1A TMTC2 TMTC4 TMX3 TMX4 TNFAIP1 TNFAIP8 TNFRSF10A TNFRSF10A-DT TNFRSF10B TNFRSF10B-AS1 TNFRSF19 TNFRSF1A TNFRSF1B TNFRSF21
TNFSF15 TNFSF9 TNIK TNK2 TNKS TNKS2 TNKS2-DT TNNC1 TNNT1 TNPO1 TNPO2 TNPO3 TNR TNRC6A TNRC6B TNS2 TNS2-AS1 TOB1 TOB1-AS1 TOB2 TOLLIP TOM1L1 TOM1L2 TOMM34 TOMM40
TOMM6 TOMM7 TOP2A TOP2B TOPORS TOR1A TOR1AIP1 TOX4 TP53 TP53BP1 TP53I3 TP53INP2 TPBG TPD52 TPD52L1 TPD52L2 TPGS1 TPGS2 TPI1P2 TPM1 TPM3 TPM3P9 TPM4 TPP1 TPR
TPRG1LP1 TPRXL TPST1 TPST2 TRA2A TRA2B TRABD2B TRAF1 TRAF2 TRAF3IP2-AS1 TRAF4 TRAF7 TRAJ16 TRAJ30 TRAJ7 TRAK1 TRAP1 TRAPPC13 TRAPPC2 TRAPPC2B TRAPPC8 TRAPPC9 TRBV20-1 TRBV20OR9-2 TRCR1
TRDMT1 TREML3P TREX1 TRGV9 TRIAP1 TRIB1 TRIDDENT TRIM11 TRIM2 TRIM21 TRIM23 TRIM25 TRIM29 TRIM32 TRIM34 TRIM35 TRIM36 TRIM41 TRIM44 TRIM5 TRIM52 TRIM56 TRIM59 TRIM59-IFT80 TRIM6
TRIM62 TRIM69 TRIM9 TRIO TRIP10 TRIP11 TRIP4 TRIR TRMT1 TRMT10A TRMT44 TRMT9B TRMU TRPC4AP TRPM4 TRPS1 TRUB2 TSACC TSC22D1 TSC22D3 TSC22D4 TSEN15 TSEN2 TSG101 TSHB
TSHR TSHZ1 TSHZ2 TSKU TSLIG1 TSLIG3B TSPAN10 TSPAN12 TSPAN13 TSPAN15 TSPAN3 TSPAN31 TSPAN5 TSPYL2 TSPYL4 TSTD2 TTBK2 TTC12 TTC12-DT TTC17 TTC19 TTC21A TTC21B TTC22 TTC23
TTC23-AS1 TTC23L TTC23L-AS1 TTC24 TTC27 TTC29 TTC36-AS1 TTC39C TTC39C-AS1 TTC41P TTC8 TTC9B TTF1 TTI1 TTI2 TTK TTLL11-IT1 TTYH1 TTYH2 TUBA1A TUBA1B TUBA1C TUBA4A TUBB TUBB2B
TUBBP6 TUBD1 TUBG1 TUBG1P TUBGCP3 TUBGCP4 TUBGCP5 TUFT1 TULP3 TUSC2 TUT4 TUT7 TVP23B TWF2 TXLNA TXLNB TXNDC15 TXNDC9 TXNIP TXNL1 TXNL4A TXNRD1 TXNRD2 TYMS TYR
TYSND1 TYW5 TZMP1 U2AF2 UACA UBA52 UBA7 UBAC2-AS1 UBAP2 UBAP2L UBE2A UBE2B UBE2C UBE2D3 UBE2E1 UBE2E3 UBE2I UBE2I-AS1 UBE2L5 UBE2M UBE2S UBE2T UBE2V1 UBE2Z UBE3C
UBE4B UBFD1 UBL3 UBL4B UBL7 UBP1 UBQLN1 UBQLN1-AS1 UBQLN2 UBQLN4 UBR4 UBTD2 UBTF UBXN11 UBXN2A UBXN2B UBXN6 UBXN7-AS1 UCA1 UCHL1 UCP2 UCP3 UGDH UGDH-AS1 UGGT1
UGGT2 UGP2 UGT1A6 UIMC1 ULK4 UMODL1 UNC13A UNC45A UNC50 UNC5B UNC79 UNK UPF2 UPF3A UPRT UQCC1 UQCC6 UQCR11 UQCRB UQCRB-AS1 UQCRC2 UQCRC2P1 UQCRFS1-DT URAHP URB1
URGCP UROD USP1 USP11 USP2 USP20 USP22 USP25 USP27X USP27X-DT USP28 USP3 USP3-AS1 USP32 USP34 USP34-DT USP36 USP40 USP44 USP48 USP49 USP53 USP54 USP6NL USP7
USP7-AS1 UST UTP11 UTP15 UTP18 UTP20 UTS2B UXT-AS1 VAMP4 VAPA VARS1 VARS2 VASP VAT1 VAV2 VAV3 VCAN VCF1 VCL VCP VCPIP1 VCPKMT VEGFA VEPH1 VEZF1
VEZT VGLL2 VGLL3 VGLL4 VIM VIPR1 VIRMA VIRMA-DT VMA12 VMAC VN1R106P VN1R20P VN1R57P VPS13C VPS13D VPS29 VPS33B VPS33B-DT VPS36 VPS41 VPS50 VPS51 VPS8 VPS9D1 VRK2
VRK3 VSIG10 VSTM2A VTA1 VTI1A VTRNA1-1 VTRNA1-2 VWA3A VWA5A VWA5B1 VWA7 VWA8 VXN WAC WAPL-DT WARS1 WARS2 WARS2-AS1 WASF1 WASF2 WASHC3 WASHC5 WASL WBP1 WBP2
WBP4 WDCP WDFY1 WDFY2 WDFY3 WDFY3-AS2 WDR1 WDR11 WDR11-DT WDR17 WDR18 WDR25 WDR35 WDR36 WDR37 WDR41 WDR43 WDR49 WDR53 WDR54 WDR62 WDR7 WDR73 WDR74 WDR75
WDR77 WDR81 WDR82 WDR87 WDR89 WDTC1 WEE1 WEE2-AS1 WFDC3 WHAMM WHR1 WHSC1L2P WIPF2 WNK3 WNT10B WNT3 WRAP53 WRN WSB1 WSB2 WWC2 WWOX WWP1-AS1 WWTR1 XAB2
XIAP XIST XKR6 XKR9 XPNPEP1 XPNPEP3 XPO1 XPO4 XPO5 XPO6 XPOT XRCC5 XRN1 XRN2 XTBD1 XXYLT1 XYLT1 YAE1 YAP1 YAP1-DT YARS1 YBEY YBX1 YDJC YIPF1
YIPF5 YIPF7 YJU2B YME1L1 YRDC YTHDC1 YTHDF2 YTHDF3 YWHAE YWHAG YWHAQP5 YWHAZ YY1 Y_RNA Z82244.2 Z95114.1 Z99943.1 ZBBX ZBED3-AS1 ZBED5-AS1 ZBTB11 ZBTB14 ZBTB18 ZBTB20 ZBTB20-AS4
ZBTB3 ZBTB35 ZBTB37 ZBTB4 ZBTB40 ZBTB43 ZBTB45 ZBTB7B ZBTB7C ZBTB9 ZC2HC1C ZC3H13 ZC3H15 ZC3H3 ZC3H4 ZC3H7B ZC3HAV1 ZC3HAV1L ZC3HC1 ZC4H2 ZCCHC2 ZCCHC24 ZCCHC7 ZCCHC8 ZCWPW2
ZDBF2 ZDHHC14 ZDHHC2 ZDHHC20P1 ZDHHC22 ZDHHC24 ZDHHC7 ZDHHC8 ZDHHC9 ZEB1 ZEB1-AS1 ZEB2 ZEB2-AS1 ZFAND3 ZFAND3-DT ZFAND6 ZFAS1 ZFC3H1 ZFHX3 ZFHX4 ZFHX4-AS1 ZFP36L1 ZFP62 ZFP64 ZFP91
ZFPM2 ZFR ZFTRAF1 ZFX ZFYVE1 ZFYVE26 ZFYVE27 ZGPAT ZHX1 ZHX1-C8orf76 ZHX3 ZIC1 ZIC2 ZIC4 ZKSCAN1 ZKSCAN3 ZKSCAN4 ZKSCAN5 ZMAT2 ZMIZ1 ZMIZ1-AS1 ZMPSTE24 ZMYM2 ZMYM3 ZMYM4
ZMYND11 ZMYND12 ZMYND15 ZNF10 ZNF106 ZNF114 ZNF143 ZNF143-AS1 ZNF169 ZNF18 ZNF19 ZNF207 ZNF213 ZNF213-AS1 ZNF217 ZNF219 ZNF223 ZNF224 ZNF227 ZNF230-DT ZNF235 ZNF236 ZNF248 ZNF266 ZNF276
ZNF28 ZNF280D ZNF281 ZNF282 ZNF292 ZNF3 ZNF300 ZNF321P ZNF322 ZNF329 ZNF334 ZNF337-AS1 ZNF34 ZNF341-AS1 ZNF345 ZNF350 ZNF354A ZNF384 ZNF385A ZNF391 ZNF394 ZNF395 ZNF396 ZNF398 ZNF410
ZNF425 ZNF428 ZNF436 ZNF438 ZNF45 ZNF460 ZNF460-AS1 ZNF462 ZNF468 ZNF473 ZNF484 ZNF485 ZNF487 ZNF490 ZNF493 ZNF500 ZNF503 ZNF503-AS1 ZNF503-AS2 ZNF513 ZNF516-AS1 ZNF518A ZNF521 ZNF524 ZNF526
ZNF527 ZNF528 ZNF528-AS1 ZNF532 ZNF536 ZNF544 ZNF547 ZNF557 ZNF561 ZNF561-AS1 ZNF562 ZNF566 ZNF571 ZNF574 ZNF575 ZNF576 ZNF580 ZNF581 ZNF583 ZNF589 ZNF592 ZNF608 ZNF609 ZNF613 ZNF616
ZNF621 ZNF627 ZNF639 ZNF641 ZNF644 ZNF674 ZNF675 ZNF680 ZNF683 ZNF687 ZNF687-AS1 ZNF689 ZNF701 ZNF704 ZNF710 ZNF711 ZNF747 ZNF747-DT ZNF76 ZNF761 ZNF765 ZNF766 ZNF768 ZNF77 ZNF771
ZNF775 ZNF783 ZNF785 ZNF786 ZNF790 ZNF791 ZNF793 ZNF793-AS1 ZNF8 ZNF8-ERVK3-1 ZNF800 ZNF808 ZNF81 ZNF821 ZNF827 ZNF829 ZNF83 ZNF830 ZNF841 ZNF845 ZNF860 ZNF862 ZNF891 ZNFX1 ZNRF1
ZNRF2 ZRANB2-DT ZSCAN16-AS1 ZSCAN2 ZSCAN20 ZSCAN22 ZSCAN29 ZSCAN31 ZSCAN9 ZSWIM1 ZSWIM3 ZSWIM9 ZW10 ZWILCH ZWINT ZYG11A ZYG11B ZZEF1

Factor: PRDM1 (PR/SET domain 1)
